Pontocerebellar hypoplasia type 6
Homo sapiens, Orphanet rare diseases and associated genes

A rare, genetic form of pontocerebellar hypoplasia (PCH) characterized by neocortical and severe cerebral cortical atrophy associated with pontocerebellar hypoplasia with the pons and cerebellum equally affected. Clinically the disorder manifests at birth with hypotonia, clonus, epilepsy, impaired swallowing and from infancy by progressive microcephaly, spasticity and lactic acidosis.

Identifier: ORPHA:166073
Parent terms: is a Pontocerebellar hypoplasia; is a Mitochondrial disorder due to a defect in mitochondrial protein synthesis; is a Neurometabolic disease

Associated genes (1):
- RARS2 (arginyl-tRNA synthetase 2, mitochondrial): disease-causing germline mutation(s)
